# YARS

Organism: Homo sapiens
Source: miEAA, miRTarBase mature

microRNAs (72):
- hsa-miR-1193
- hsa-miR-1200
- hsa-miR-1245b-3p
- hsa-miR-1262
- hsa-miR-143-3p
- hsa-miR-155-5p
- hsa-miR-186-5p
- hsa-miR-193b-3p
- hsa-miR-194-3p
- hsa-miR-2115-5p
- hsa-miR-224-3p
- hsa-miR-3134
- hsa-miR-3136-5p
- hsa-miR-3154
- hsa-miR-3165
- hsa-miR-3179
- hsa-miR-3185
- hsa-miR-3190-3p
- hsa-miR-423-5p
- hsa-miR-425-5p
- hsa-miR-432-3p
- hsa-miR-4324
- hsa-miR-4434
- hsa-miR-4439
- hsa-miR-4450
- hsa-miR-4468
- hsa-miR-4494
- hsa-miR-4499
- hsa-miR-4506
- hsa-miR-4513
- hsa-miR-4516
- hsa-miR-4524a-3p
- hsa-miR-4531
- hsa-miR-4534
- hsa-miR-4645-3p
- hsa-miR-4694-3p
- hsa-miR-4701-3p
- hsa-miR-4708-5p
- hsa-miR-4709-3p
- hsa-miR-4770
- hsa-miR-4771
- hsa-miR-4802-5p
- hsa-miR-516a-3p
- hsa-miR-516b-3p
- hsa-miR-522-3p
- hsa-miR-532-5p
- hsa-miR-544b
- hsa-miR-555
- hsa-miR-5585-5p
- hsa-miR-5693
- hsa-miR-5703
- hsa-miR-6077
- hsa-miR-6081
- hsa-miR-6088
- hsa-miR-6514-5p
- hsa-miR-6736-5p
- hsa-miR-6745
- hsa-miR-6761-5p
- hsa-miR-6774-3p
- hsa-miR-6795-5p
- hsa-miR-6855-3p
- hsa-miR-6857-3p
- hsa-miR-6857-5p
- hsa-miR-6880-5p
- hsa-miR-6887-5p
- hsa-miR-7-5p
- hsa-miR-7162-5p
- hsa-miR-8071
- hsa-miR-8082
- hsa-miR-877-3p
- hsa-miR-922
- hsa-miR-943
